Feather_bud
Homo sapiens, Enrichr library Jensen TISSUES

Set type: genes or proteins expressed in a tissue or cell type
Resource: http://tissues.jensenlab.org/

Genes (18):
- BMP4 (bone morphogenetic protein 4)
- EDA2R (ectodysplasin A2 receptor)
- EDAR (ectodysplasin A receptor)
- FASTKD4 (FASTK mitochondrial RNA regulator 4)
- HOXC6 (homeobox C6)
- HOXD4 (homeobox D4)
- KIAA0586 (KIAA0586)
- MTF2 (metal response element binding transcription factor 2)
- NOG (noggin)
- PCDH18 (protocadherin 18)
- PCDH9 (protocadherin 9)
- RALY (RALY heterogeneous nuclear ribonucleoprotein)
- SHH (sonic hedgehog signaling molecule)
- SLC24A5 (solute carrier family 24 member 5)
- SRRT (serrate, RNA effector molecule)
- TNC (tenascin C)
- WNT6 (Wnt family member 6)
- WNT7A (Wnt family member 7A)
